Organism: Danio rerio
Source: Alliance of Genome Resources disease annotations
Evidence codes: IEA electronic annotation

Associated genes (1):
- csrp3 (cysteine and glycine rich protein 3): implicated via orthology, IEA based on CSRP3 (Hsa), Csrp3 (Mmu)

Disease: hypertrophic cardiomyopathy 12
A familial hypertrophic cardiomyopathy that has material basis in heterozygous mutation in the CSRP3 gene on chromosome 11p15.
Identifier: DOID:0110318
Synonyms: cardiomyopathy familial hypertrophic 12; CMH12
Parent terms: is a familial hypertrophic cardiomyopathy
